# posterior subcapsular cataract

Organism: Mus musculus
Source: Mouse Genome Informatics, Mammalian Phenotype annotations of single-gene genotypes

a lens opacity localized beneath the posterior lens capsule

Genes whose perturbation gives this phenotype (2):
- Sh3pxd2b (SH3 and PX domains 2B): Sh3pxd2b<nee>/Sh3pxd2b<nee> PMID:21282566
- Sparc (secreted acidic cysteine rich glycoprotein): Sparc<tm1Hwe>/Sparc<tm1Hwe> PMID:10079140

Identifier: MP:0010253
Synonyms: posterior subcapsular cataracts; posterior subcapsular opacity
Parent terms: is a subcapsular cataract
